hsa-miR-105-5p
Homo sapiens, DIANA-TarBase v9

Targets supported by HITS-CLIP (656):
PPFIA2 PPP2R5E HACE1 COX7C BRD4 ROCK1 CRAMP1 GPC6 RBBP5 PRPF8 SNIP1 MINDY3 NDUFAF7 CNIH1 TSN PCCB ICE2 TMEM87B LRRC34 SYN2 PXDN BMPR1A ENSG00000286001 ENSG00000273259 NDST3
ZMYM2 MBTD1 PTPN13 CCN2 NAALAD2 INTS7 GANAB FHL1 NUP153 PKIA ARRB2 AHI1 DDX21 SCG2 SLC9A6 CDKN2AIP MSH3 MTURN DOP1A SRP54 DGKI COMMD8 CCPG1 NFIL3 SMAD4
KRAS SP1 AP2M1 PDS5A ZNRF2 EIF2AK1 RNF34 CTBP1 ZFR USP32 GNG3 PPP1R12B TMED10 LGI1 DNM3 PRKAA2 YTHDF3 FAM204A SAV1 BAZ1A KLF3 ZBTB4 EXOC1 PKP2 NCOA7
CDK2AP1 HP1BP3 SLC23A2 NKTR COMMD2 KBTBD6 TSPAN7 AKAP6 CADPS NCOR1 ATP11A KPNB1 ARID2 PYGO1 PALS1 CHSY1 POU2F1 ZMYND12 GRB2 ENC1 ERBIN TRMT6 ANKRD44 POGZ SOAT1
PPP6C TGFBR2 CADM2 ANXA11 ZZZ3 TRPC4AP MAPK1 ETF1 TEAD1 ADCYAP1 FAABTP TMLHE ANO3 MRPL44 ZMYM4 SLC6A6 NUP214 ZNF134 MYDGF MATR3 ITPRIPL2 DNAJC8 FXR1 SENP6 OXR1
TMOD3 USP46 CHRDL1 CPSF7 ACTR1A B3GALT2 SRSF11 ARFGEF3 ZNF592 BACH2 REV3L DENND5A DCAF6 RHOBTB2 KIAA0232 METAP1 ITSN1 RASL11B PHF20L1 NUP93 HNRNPK UBE4A SOX10 PACRGL OAZ1
EDRF1 BAG5 ACSL3 DZIP3 ALKBH5 BRWD1 TUT4 ITGB8 ZBTB34 LAMB2 RPL36A-HNRNPH2 RASAL2 RAB22A TAFA1 FOXO3 YPEL5 SMC3 TWF1 SEPTIN7 MYO9A DNAJB14 ERI2 KCNJ2 EIF2AK4 PEX13
MPP2 SLC4A8 NIT1 UNC80 PRKCB FARP1 CYFIP1 TSLIG3B N4BP2 KLF6 PDIA4 RABGAP1L PCYOX1 ZNF24 CTCF DGKE EHHADH GLCCI1 MGAT4A MYL6B WDFY3 SBDS CNST GABARAPL2 MRPL39
TOP2B UBA6 MSRA PTPN11 HNRNPH2 RNF11 CYRIB ATP7A SOX4 DPP8 GMPS DESI2 HACD2 XRCC5 PRR12 DNA2 VPS13D ZNF462 CREB1 IBTK CLCC1 CMTM3 RTTN PTPRZ1 AP2B1
PTPRD GABRB3 VIP MCC RAB3C KIF2A WDR35 ARHGEF28 FOXJ3 TOPORS CD44 PGRMC2 PCMTD1 MAP2K4 FBXL17 SEZ6 DPAGT1 XKR4 LRRC8D PDE10A KLHL15 MAP2 ZC3H7A VPS35L RERE
WIF1 PGBD4 ZZEF1 CPD PICALM CUL1 PI4KA SMNDC1 TBL1XR1 SPOCK1 WEE1 UGGT2 FBN2 RGL1 NETO2 ZNF507 PRUNE2 DYNLT2B MEF2D MYCBP2 TMX3 WLS CACNA2D1 ACP1 DPYSL2
HOOK3 BCL6 HTR2A SPAG9 CACNB1 PREPL RAB7A ZNF558 PHKA1 NRP2 WAPL ATP8A1 UBR2 BICRAL PTCH1 MORF4L2 KIAA0319 MEIS1 TNR RNF144A ACLY CLPX PCGF5 ITPR2 KIAA1549L
UNC5D ZFY MARCHF7 PIK3IP1 ATP2B1 ASPM UNC79 ATXN7L3B FAM120A SLC4A7 DHX9 TRPC4 RAB12 KDM1A KLF10 CIART GRB10 GABRA1 DDX50 CNKSR2 FAM47E CEP170 AFF4 STAG1 THRB
RAB5B MDM4 POMK BABAM2 LDLRAD4 REPS1 MTMR10 TAF2 RPL34 DMTN GLRA2 VTI1B KCTD15 TAF13 PPM1A SRRD PPP2R2D CACNB2 APPL1 GAS7 CIAO3 FMN2 HOMER1 EDEM3 TNFRSF19
PLP1 TNPO1 GNPDA1 CDK6 RWDD3 NELL2 RAB3IP SPIN1 TBCK ENSG00000267699 SELENOF ZFYVE9 ERGIC1 PUM1 ATG7 PLEKHA1 MGAT2 CAMK2G SEL1L RELCH TDRD7 ZMYM6 RETREG3 EI24 TRIP12
LIN54 ZNF34 DYNC2H1 MATK VAPA PLEKHA6 UBE2D2 TTI1 NCKAP1 ARK2C MIOS ZFHX2 ARG2 ASH1L ADAM9 ZDHHC21 LRPPRC NOL11 ZNF251 PLCD1 GULP1 PIAS1 ELF2 LGR4 CCT8
MAN2A2 CLCN3 KRR1 LDLRAD3 TSC22D2 GJC1 VPS13C ERCC6 RAN GPATCH11 KCNH7 GAD2 SEC62 HNRNPA0 NUCKS1 MXI1 PKP4 HERC3 TBPL1 ENSG00000273398 PDE7B ASNS RTN4RL2 RANBP6 TM9SF2
SPTAN1 KDM3B LMOD3 GNG2 TEX2 CLTC UBE2E1 FCHO2 RAD21 MPLKIP PDGFA MON2 FLRT2 CHPT1 BAZ1B SPTBN1 CSTF3 HIPK3 ZBED8 EML6 SLITRK4 PGBD5 TTC27 COPS8 MCMBP
MYL6 MAP2K2 PREX2 FBXO30 TIAL1 FZD3 MRPL1 R3HCC1L ANK2 ATRX ELP1 LRFN5 EPN1 DOCK9 MARK1 MARCKSL1 MICOS10 PARD3 SERPINA3 CSTF2T PLXDC2 RORA ADGRV1 WBP4 SORL1
AASDHPPT OTUD1 PCDH9 RBM12 ZDHHC6 USP7 PIK3CA OXCT1 SSH2 HECW2 RAPGEF2 SMG1 STAU2 ATRN MEF2C DROSHA EDNRB ADAR CNOT2 LMO7 PPP1CC SUZ12 FRYL ALAD C5
AKIRIN2 SGPP1 CNOT6 DDI2 EYA4 RSL1D1 RFX3 ABL2 ATL3 KIF3B FAM47E-STBD1 SLIT2 MCTS2 ANXA6 SDHA KATNAL1 CTDSPL2 GATA6 PPM1L ATP9B MARF1 RGS20 CCDC88A CBLN4 KMT2D
SYNPR SLC25A36 VPS35 HIVEP2 ST18 RPL14 CAP2 LRRN1 TASOR PCM1 LIN7A MTMR1 TMED5 ZNF143 USP34 SOS2 DYRK2 ANP32A LHFPL3 U2AF2 FEM1C YWHAQ AKTIP UNC13C MRPL16
EP400 VPS13A GOLGA4 CPEB4 CLCN5 GATAD2B NRAS TUBE1 EHD3 ACTR3 PLAGL1 PTPRJ PPIP5K2 CCNA1 TM9SF3 TNIK TSPAN5 FASN SELENOT PHF20 ENSG00000250349 UBE2D3 AKAP9 SNX14 PTEN
GRIA4 CNOT7 CSRNP3 NAA25 TMEM132B ERP44 RCBTB1 PRPF40A USP24 GOLT1B NDRG1 GRIA3 MPHOSPH9 EXOSC3 STT3B UHMK1 TRAK2 CCDC6 CUL4B MAP1B BTBD8 SLC31A1 EHBP1 ELOVL5 PNRC1
VPS26A HSPA9 SOX11 LGR5 SESN3 UBR5 SLIT3 LRIG1 CITED2 TSLIG2 UBXN2B ADGRL1 NPTX1 SNX27 LANCL2 NLGN4X TMEM158 ABI2 HMGB1 UBR1 ZFYVE16 KANSL1 DR1 RNF228 MAN2A1
TPX2 DIS3 SOCS5 LATS1 NECAP1 ATAD2B GBF1 CASD1 THOC3 COG5 ZC3H8 RAB2A PEX1 NEDD1 CDC16 RNF44 YWHAB DYRK1B CAB39 RBM5 EIF4E3 SLC38A1 DSCAM YRDC CNOT1
ANKIB1 EIF3A PDCD4 PCLO RFK SLC9A7

Targets supported by HITS-CLIP, PAR-CLIP (23):
- ACVR2A (activin A receptor type 2A)
- AKAP11 (A-kinase anchoring protein 11)
- BBX (BBX high mobility group box domain containing)
- CAND1 (cullin associated and neddylation dissociated 1)
- CD46 (CD46 molecule)
- FNDC3A (fibronectin type III domain containing 3A)
- GFOD1 (Gfo/Idh/MocA-like oxidoreductase domain containing 1)
- GFPT1 (glutamine--fructose-6-phosphate transaminase 1)
- HSPA4 (heat shock protein family A (Hsp70) member 4)
- KPNA1 (karyopherin subunit alpha 1)
- MED13 (mediator complex subunit 13)
- MRPS35 (mitochondrial ribosomal protein S35)
- NFE2L2 (NFE2 like bZIP transcription factor 2)
- PCNP (PEST proteolytic signal containing nuclear protein)
- RPS24 (ribosomal protein S24)
- SLC38A2 (solute carrier family 38 member 2)
- SYBU (syntabulin)
- TJP1 (tight junction protein 1)
- TNFRSF12A (TNF receptor superfamily member 12A)
- TRAM1 (translocation associated membrane protein 1)
- TTC39C (tetratricopeptide repeat domain 39C)
- UBR3 (ubiquitin protein ligase E3 component n-recognin 3)
- ZNF451 (zinc finger protein 451)

Targets supported by HITS-CLIP, qCLASH (2):
- HSPA8 (heat shock protein family A (Hsp70) member 8)
- MT-CO1 (mitochondrially encoded cytochrome c oxidase I)

Targets supported by Luciferase Reporter Assay (3):
AKT1, PDK1, IRS1

Targets supported by PAR-CLIP (121):
ARID5B, CEPT1, LIMD1, NPM1, GALNT2, CBX5, ARHGAP5, ERGIC2, EIF4A1, PCSK2, FBXO21, RPS19, PDIK1L, FZD6, MARK2, KMT2B, RNF169, STK17B, WWTR1, BCAT1, RAP2A, ARLN, TTL, RNASEH1, PTBP2,
MLF2, SCAF11, TPGS2, VCPIP1, MCUR1, ANXA3, FTH1, TCF4, SRGAP1, RNF138, MT1E, SOCS4, ETV1, TSPYL4, SYNCRIP, PFKP, SSB, CHFR, TMEM87A, WDR6, TES, PSMB3, BDNF, ATF7IP, MTMR9,
SH3BGRL2, ADIPOR1, G3BP1, CD200R1, NF2, KIFC1, H3-3B, MID1, PTPN14, HAPSTR1, PTP4A2, CASP3, SETD5, SNRNP200, SLC7A5, PWWP2A, RRM2, FAF2, ST3GAL1, RNF139, RBM27, FIGN, OAZ2, UBE3A, IVNS1ABP,
TGFBR1, HCN4, KSR1, ANKLE2, MBTPS1, PMPCA, FBXO5, DLG3, HIP1, PRCP, PUM3, THYN1, CMTR2, REST, IGF1R, CKAP2, SLF1, CBX6, NFYC, ARHGAP11A, SF1, NUDT19, EIF1AD, KMT2E, SLC11A2,
TRIM44, TPP1, ELAVL1, ZNF805, BACE2, UBL3, LMNB2, THRAP3, NUFIP2, CASP7, PRKAR1A, CACUL1, MCL1, RAB27A, CYB5R3, CALM1, NCBP2, RNF166, PRC1, PGD, ERCC6L2
